# Cervical Dystonia

Organism: Homo sapiens
Source: Harmonizome dataset DisGeNET Gene-Phenotype Associations
Set type: phenotype
Association: gene-phenotype associations curated from genetic association studies
Measurement: genetic association by data aggregation from genome-wide association and other genetic association studies

A focal dystonia that is characterized by simultaneous contraction of the agonist and antagonist muscles that control the position of the head contracting during dystonic movement which causes the neck to involuntarily turn to the left, right, upwards, and/or downwards. (Human Disease Ontology, DOID_0050840)

Genes (22):
ANO3, ATM, BDNF, CDIP1, CIZ1, DRD5, EEF1A2, GCH1, GNAL, HLA-DQA1, KIF1C, LRP2, MCF2L, MME, NALCN, NMS, SLC6A3, SMN1, SMN2, THAP1, TOR1A, TUBB4A

Link: https://www.disgenet.org/browser/0/1/0/C0949445
